positive regulation of meiotic cell cycle process involved in oocyte maturation
Caenorhabditis elegans, Gene Ontology annotations

Any process that activates or increases the frequency, rate or extent of meiotic cell cycle process involved in oocyte maturation.

Identifier: GO:1904146
Synonyms: up regulation of meiotic cell cycle process involved in oocyte maturation; up-regulation of meiotic cell cycle process involved in oocyte maturation; upregulation of meiotic cell cycle process involved in oocyte maturation
Parent terms: is a positive regulation of meiotic cell cycle; is a positive regulation of cell cycle process; is a regulation of meiotic cell cycle process involved in oocyte maturation
Regulates: positively regulates meiotic cell cycle process involved in oocyte maturation
Aspect: biological process
Evidence codes: IGI genetic interaction; IMP mutant phenotype

Genes annotated directly (3):
- fem-3 (Sex-determination protein fem-3): involved in, IMP PMID:11702779
- oma-2 (CCCH-type zinc finger protein oma-2): involved in, IGI with oma-1 PMID:11702779
- oma-1 (CCCH-type zinc finger protein oma-1): involved in, IGI with oma-2 PMID:11702779
